Organism: Homo sapiens
Source: Harmonizome dataset GeneRIF Biological Term Annotations
Set type: biological term
Association: gene-biological term associations from literature-supported statements describing functions of genes
Measurement: association by literature curation

Genes (14):
CXCL9, CXCL10, IMPDH1, CXCR3, IMPDH2, MS4A1, UGT1A1, C4BPA, ABCC2, IL2RA, CRP, UGT2B7, RHD, UGT1A9

Gene set: mycophenolate
